Disease: Brugada syndrome 5
Species: Xenopus laevis
Database: Alliance of Genome Resources disease annotations
Description: A Brugada syndrome that has material basis in heterozygous mutation in the SCN1B gene on chromosome 19q13.
Identifier: DOID:0110222
Synonyms: BRGDA5
Parent terms: is a Brugada syndrome
Evidence codes: IEA electronic annotation

Associated genes (2):
- scn1b.L (sodium channel, voltage gated, type I beta subunit L homeolog): implicated via orthology, IEA based on SCN1B (Hsa)
- scn1b.S (sodium channel, voltage gated, type I beta subunit S homeolog): implicated via orthology, IEA based on SCN1B (Hsa)
